Organism: Homo sapiens
Source: Enrichr library GTEx Tissues V8 2023
Set type: genes expressed above or below average in a tissue or tissue sample
Resource: https://gtexportal.org/home/

Up-regulated or higher (79):
AADACL4 ADGRL4 ADIPOQ ALDH1A3 ALOX15 ANGPTL2 AQP7 ARHGEF15 AVPR2 BNC1 BTNL9 C1QTNF9 CD209 CD300LG CD36 CIDEA CLDN15 CPXM1 CYYR1 DLC1 DUSP6 F13A1 FABP4 FAM89A FGF10
FOLR2 GAS1 GFPT2 GNAT3 GNG11 GPIHBP1 GPR4 HAS1 IGF2 ITLN1 KDR LGALS12 LPL LRRN4 LXN LYVE1 MDFI MEST MMRN2 MSLN MUC16 NOTCH4 NR1H3 NWD2 PDPN
PLTP PNPLA2 PPARG PRG4 PRKAR2B PROCR PROKR1 PRRT4 RARRES1 RBP7 RDH5 ROBO3 ROBO4 SERPINE3 SLC7A10 SOCS3 SOX17 SPAAR SPRY1 TIE1 TIMP4 TM4SF1 TM4SF18 TMEM88 TSHZ2
UPK1B UPK3B VWF WNT11

Set: Adipose - Visceral (Omentum) Male 50-59
